host-mediated suppression of viral genome replication
Canis lupus familiaris, Gene Ontology annotations

A process in which a host organism interferes with, inhibits or disrupts viral genome replication.

Identifier: GO:0044828
Synonyms: negative regulation by host of viral genome replication
Parent terms: is a host-mediated perturbation of viral process
Regulates: negatively regulates viral genome replication
Aspect: biological process
Evidence codes: IEA electronic annotation

Genes annotated directly: involved in, IEA (6):
- CCL8 (C-C motif chemokine ligand 8)
- CCNK (cyclin K)
- LTF (lactotransferrin)
- PPP1R15A (protein phosphatase 1 regulatory subunit 15A)
- PRKN (parkin RBR E3 ubiquitin protein ligase)
- ZBED1 (zinc finger BED-type containing 1)
